Organism: Homo sapiens
Source: DisGeNET, curated associations
Class: Congenital Abnormality

Associated genes (16):
- NELL1 (neural EGFL like 1): score 0.32; CTD; 1 papers
- TWIST1 (twist family bHLH transcription factor 1): score 0.31; CTD; 1 papers
- BMP2 (bone morphogenetic protein 2): score 0.30; CTD; 1 papers
- EFNB1 (ephrin B1): score 0.30; CTD; 1 papers
- ERF (ETS2 repressor factor): score 0.30; CTD; 1 papers
- EZH2 (enhancer of zeste 2 polycomb repressive complex 2 subunit): score 0.30; CTD; 1 papers
- FGFR1 (fibroblast growth factor receptor 1): score 0.30; CTD; 0 papers
- FGFR2 (fibroblast growth factor receptor 2): score 0.30; CTD; 3 papers
- SMAD6 (SMAD family member 6): score 0.30; CTD; 0 papers
- TCF12 (transcription factor 12): score 0.30; CTD; 1 papers
- ZIC1 (Zic family zinc finger 1): score 0.30; CTD; 0 papers
- BBS9 (Bardet-Biedl syndrome 9): score 0.30; CTD; 1 papers
- IFT122 (intraflagellar transport 122): score 0.30; CTD; 1 papers
- WDR35 (WD repeat domain 35): score 0.30; CTD; 1 papers
- ALX4 (ALX homeobox 4): score 0.30; CTD; 0 papers
- FREM1 (FRAS1 related extracellular matrix 1): score 0.30; CTD; 0 papers

Disease: Synostotic Anterior Plagiocephaly
UMLS: C2931150
